Organism: Rattus norvegicus
Source: Gene Ontology annotations
Aspect: biological process
Evidence codes: IBA biological aspect of ancestor; IEA electronic annotation; ISO sequence orthology

Genes annotated directly (3):
- Prkaa1 (protein kinase AMP-activated catalytic subunit alpha 1): involved in, IEA; ISO
- Irgm (immunity-related GTPase M): involved in, ISO
- Camkk2 (calcium/calmodulin-dependent protein kinase kinase 2): involved in, IBA; ISO

Genes annotated directly: acts upstream of or within, ISO (4):
Cp, Kcnj11, Kcnj8, Zmpste24

GO term: CAMKK-AMPK signaling cascade
The series of molecular signals in which calmodulin-dependent protein kinase activity enabled by a CAMKK directly activates an AMPK. The cascade begins with calmodulin binding calcium which in turn binds CAMKK enabling its calmodulin-dependent protein kinase activity. The cascade ends with AMP-activated protein kinase activity.
Identifier: GO:0061762
Parent terms: is a calcium-mediated signaling
